ribonucleoside triphosphate catabolic process
Macaca mulatta, Gene Ontology annotations

The chemical reactions and pathways resulting in the breakdown of a ribonucleoside triphosphate, a compound consisting of a nucleobase linked to a ribose sugar esterified with triphosphate on the sugar.

Identifier: GO:0009203
Synonyms: ribonucleoside triphosphate breakdown; ribonucleoside triphosphate catabolism; ribonucleoside triphosphate degradation
Parent terms: is a nucleoside phosphate catabolic process
Child terms with annotated genes: pyrimidine ribonucleoside triphosphate catabolic process (1)
Aspect: biological process
Evidence codes: IBA biological aspect of ancestor; IEA electronic annotation

Genes annotated directly (6):
- ENTPD3 (ectonucleoside triphosphate diphosphohydrolase 3): involved in, IEA; IBA
- ENTPD1 (ectonucleoside triphosphate diphosphohydrolase 1): involved in, IBA
- ENTPD2 (ectonucleoside triphosphate diphosphohydrolase 2): involved in, IEA; IBA
- ENTPD7 (ectonucleoside triphosphate diphosphohydrolase 7): involved in, IBA
- ENTPD4 (ectonucleoside triphosphate diphosphohydrolase 4): involved in, IBA
- ENTPD8 (ectonucleoside triphosphate diphosphohydrolase 8): involved in, IBA; IEA
